microRNA set: negative regulation of synapse assembly
Species: Homo sapiens
Database: miEAA, miRPathDB GO Biological process mature

microRNAs (2):
hsa-let-7c-3p, hsa-miR-154-5p
